Organism: Rattus norvegicus
Source: Gene Ontology annotations
Aspect: biological process
Evidence codes: ISO sequence orthology

Genes annotated directly (1):
- Bmp4 (bone morphogenetic protein 4): acts upstream of or within, ISO

GO term: mesodermal cell fate determination
The cell fate determination process in which a cell becomes capable of differentiating autonomously into a mesoderm cell regardless of its environment; upon determination, the cell fate cannot be reversed.
Identifier: GO:0007500
Synonyms: mesoderm cell fate determination
Parent terms: is a cell fate determination; part of mesodermal cell fate commitment
